# Plastid stroma

Organism: Homo sapiens
Source: Enrichr library Jensen COMPARTMENTS
Set type: proteins located in a subcellular compartment
Resource: http://compartments.jensenlab.org/

Genes (157):
5S, AAAS, ABCA4, ABCC10, ACACA, ACACB, ADCY10, APEX1, ARG2, ATP5F1E, ATP5IF1, BAG6, BLVRB, BRI3, CLC, CLEC3B, CLPP, CLPS, CR1, CRB1, CRYZ, CSAD, DDX21, DECR1, DET1,
DHDDS, DNPH1, EEF1A1, EPX, EXOSC1, FAAH, FBN1, FBP1, FBP2, FDPS, FES, FH, FKBP2, GADD45G, GAPDH, GDPGP1, GGPS1, GLI3, GSR, GSTO1, GSTO2, GUSB, HNMT, HPSE, HSPA2,
HSPA4, HSPD1, HTRA1, IL19, KAT6B, KLHL27, LRBA, LYPD4, MATK, ME1, ME3, MGAM, MPG, MSX2, MT-CYB, MT-TC, MT-TD, MT-TE, MT-TG, MT-TI, MT-TL1, MT-TM, MT-TN, MT-TR, MTERF1,
MTERF4, NECTIN3, NFYC, NOA1, NPR1, OLAH, OMA1, PAF1, PCBD1, PGD, PGLS, PKNOX1, PNMA6B, PNPT1, PPIG, PPP4R3B, PRDX5, PTCHD3, PTGER3, PTGIS, R3HCC1L, RBFA, RCN1, RIBC2, RNH1,
RPIA, RPL11, RPL12, RPL14, RPL19, RPL21, RPL22, RPL23A, RPL26, RPL27, RPL28, RPL3, RPL32, RPL36, RPL4, RPL5, RPL6, RPL7, RPL8, RPS11, RPS12, RPS14, RPS15, RPS16, RPS18,
RPS19, RPS2, RPS23, RPS3, RPS8, SARS1, SARS2, SCARNA28, SCX, SLBP, SLC26A2, SLC27A1, SLC6A8, SMARCE1, SNRPA, SNRPB, SPX, SRL, SRP54, STH, TAB2, TBC1D1, TBX22, TMEM63C, TRS-GCT4,
TSFM, TYRP1, UNK, VPS72, WDTC1, YBEY, YME1L1
